microRNA set: mir-4743
Organism: Homo sapiens
Source: miEAA, miRBase Family precursor

microRNAs (1):
- hsa-mir-4743
